Organism: Homo sapiens
Source: miEAA, GO Annotations indirect mature

microRNAs (27):
- hsa-let-7b-5p
- hsa-miR-100-5p
- hsa-miR-1236-3p
- hsa-miR-140-3p
- hsa-miR-155-5p
- hsa-miR-26b-5p
- hsa-miR-34b-3p
- hsa-miR-375-3p
- hsa-miR-4279
- hsa-miR-4428
- hsa-miR-4434
- hsa-miR-4516
- hsa-miR-4659a-3p
- hsa-miR-4659b-3p
- hsa-miR-4668-5p
- hsa-miR-4691-5p
- hsa-miR-4793-5p
- hsa-miR-5003-3p
- hsa-miR-513b-3p
- hsa-miR-5196-3p
- hsa-miR-5703
- hsa-miR-627-3p
- hsa-miR-6792-3p
- hsa-miR-6875-3p
- hsa-miR-6881-3p
- hsa-miR-877-3p
- hsa-miR-942-5p

microRNA set: nitrate reductase activity (GO:0008940)
